Gene set: BL956 (NF1)
Species: Homo sapiens
Database: Harmonizome dataset NURSA Protein Complexes
Set type: protein complex
Association: protein-protein complex associations by identification of protein in complex recovered using IP-MS
Measurement: protein complex by immuno-precipitation followed by mass spectrometry

Genes (79):
- ACTG1 (actin gamma 1)
- ACTL6A (actin like 6A)
- API5 (apoptosis inhibitor 5)
- ARMC9 (armadillo repeat containing 9)
- CCAR1 (cell division cycle and apoptosis regulator 1)
- CCT4 (chaperonin containing TCP1 subunit 4)
- CCT5 (chaperonin containing TCP1 subunit 5)
- CNOT1 (CCR4-NOT transcription complex subunit 1)
- DDX17 (DEAD-box helicase 17)
- DDX39A (DExD-box helicase 39A)
- DDX3Y (DEAD-box helicase 3 Y-linked)
- DDX5 (DEAD-box helicase 5)
- DIRAS2 (DIRAS family GTPase 2)
- DSP (desmoplakin)
- EEF1A1 (eukaryotic translation elongation factor 1 alpha 1)
- EEF1A2 (eukaryotic translation elongation factor 1 alpha 2)
- EFTUD2 (elongation factor Tu GTP binding domain containing 2)
- EIF4A2 (eukaryotic translation initiation factor 4A2)
- EIF4A3 (eukaryotic translation initiation factor 4A3)
- FAT1 (FAT atypical cadherin 1)
- FHL3 (four and a half LIM domains 3)
- GTF2I (general transcription factor IIi)
- GTF3C2 (general transcription factor IIIC subunit 2)
- HDLBP (high density lipoprotein binding protein)
- HLTF (helicase like transcription factor)
- HNRNPK (heterogeneous nuclear ribonucleoprotein K)
- HNRNPM (heterogeneous nuclear ribonucleoprotein M)
- HSD17B4 (hydroxysteroid 17-beta dehydrogenase 4)
- HSP90AB1 (heat shock protein 90 alpha family class B member 1)
- HSPA1B (heat shock protein family A (Hsp70) member 1B)
- HSPA1L (heat shock protein family A (Hsp70) member 1 like)
- HSPA2 (heat shock protein family A (Hsp70) member 2)
- HSPA5 (heat shock protein family A (Hsp70) member 5)
- HSPA6 (heat shock protein family A (Hsp70) member 6)
- HSPA8 (heat shock protein family A (Hsp70) member 8)
- HSPB1 (heat shock protein family B (small) member 1)
- IGFBP3 (insulin like growth factor binding protein 3)
- IRF2BP2 (interferon regulatory factor 2 binding protein 2)
- KHDRBS1 (KH RNA binding domain containing, signal transduction associated 1)
- KIFC1 (kinesin family member C1)
- LMNA (lamin A/C)
- MAN2A2 (mannosidase alpha class 2A member 2)
- MATR3 (matrin 3)
- MKI67 (marker of proliferation Ki-67)
- MRE11 (MRE11 double strand break repair nuclease)
- MSH2 (mutS homolog 2)
- NF1 (neurofibromin 1)
- NPM1 (nucleophosmin 1)
- NUMA1 (nuclear mitotic apparatus protein 1)
- PAPSS2 (3'-phosphoadenosine 5'-phosphosulfate synthase 2)
- PCBP1 (poly(rC) binding protein 1)
- PCBP2 (poly(rC) binding protein 2)
- POLDIP3 (DNA polymerase delta interacting protein 3)
- PTBP1 (polypyrimidine tract binding protein 1)
- PTBP2 (polypyrimidine tract binding protein 2)
- PUF60 (poly(U) binding splicing factor 60)
- RANGAP1 (Ran GTPase activating protein 1)
- RBM28 (RNA binding motif protein 28)
- RFX3 (regulatory factor X3)
- RUVBL1 (RuvB like AAA ATPase 1)
- RUVBL2 (RuvB like AAA ATPase 2)
- SEPTIN10 (septin 10)
- SEPTIN9 (septin 9)
- SH3GL1 (SH3 domain containing GRB2 like 1, endophilin A2)
- SNRNP200 (small nuclear ribonucleoprotein U5 subunit 200)
- TARDBP (TAR DNA binding protein)
- TBC1D15 (TBC1 domain family member 15)
- TOP2A (DNA topoisomerase II alpha)
- TTC24 (tetratricopeptide repeat domain 24)
- TUBA1C (tubulin alpha 1c)
- TUBA3E (tubulin alpha 3e)
- TUBB (tubulin beta class I)
- TUBB2A (tubulin beta 2A class IIa)
- TUBB4B (tubulin beta 4B class IVb)
- TUBB6 (tubulin beta 6 class V)
- TUBB7P (tubulin beta 7 pseudogene)
- WTAP (WT1 associated protein)
- XPO4 (exportin 4)
- ZNF106 (zinc finger protein 106)
